microRNA set: collagen type I trimer
Species: Homo sapiens
Database: miEAA, miRPathDB GO Cellular component mature

microRNAs (4):
- hsa-miR-4747-5p
- hsa-miR-5196-5p
- hsa-miR-29c-3p
- hsa-miR-4533
